Fosphenytoin (Antiarrhythmic) Metabolism Pathway
Rattus norvegicus, SMPDB, Enrichment Map gene sets

Identifier: SMP0000618
Note: members projected from human orthologs

Genes (3):
- Snta1 (syntrophin, alpha 1)
- Sntb1 (syntrophin, beta 1)
- Scn5a (sodium voltage-gated channel alpha subunit 5)
